# regulation of cell proliferation involved in tissue homeostasis (GO:0060784)

Organism: Mus musculus
Source: miEAA, GO Annotations indirect mature

microRNAs (8):
mmu-miR-124-3p, mmu-miR-145a-5p, mmu-miR-124-5p, mmu-miR-3473c, mmu-miR-343, mmu-miR-712-5p, mmu-miR-202-5p, mmu-miR-202-3p
